Phenotype: decreased gene expression
Species: Schizosaccharomyces pombe
Database: PomBase single-locus phenotype annotations
Description: A cellular process phenotype in which gene expression occurs to a lower extent than normal. One or more parts of gene expression, such as transcription or translation, may be affected, and all genes, or a specific subset of genes, may be affected.
Identifier: FYPO:0006549
Synonyms: reduced gene expression
Parent terms: is a abnormal gene expression
Child terms with annotated genes: decreased translation (31); decreased transcription (95); decreased gene expression during nitrogen starvation (7)

Genes whose perturbation gives this phenotype (10):
- cdc42 (Rho family GTPase Cdc42): cdc42-mCherry-SW (fusion_or_chimera, Knockdown, Western blot assay) PMID:41855172; cdc42+ (wild_type, Knockdown, Western blot assay) PMID:41855172
- cha4 (transcription factor Cha4): cha4delta (deletion, transcript expression level) PMID:20404084
- gaf1 (DNA-binding transcription factor, nutrient sensing, zf-GATA-type Gaf1): gaf1delta (deletion, reporter gene assay) PMID:26152587
- oca2 (serine/threonine protein kinase Oca2): oca2delta (deletion, transcript expression level) PMID:20404084
- ppe1 (serine/threonine protein phosphatase PP6 catalytic subunit Ppe1): ppe1delta (deletion, reporter gene assay) PMID:26152587
- saf5 (protein saf5): saf5delta (deletion, Other) PMID:38833506
- sin1 (MAP kinase-interacting protein Sin1): sin1delta (deletion, reporter gene assay) PMID:26152587
- ste20 (target of rapamycin complex 2 subunit ste20): ste20delta (deletion, reporter gene assay) PMID:26152587
- tor1 (TORC2 serine/threonine protein kinase Tor1): tor1delta (deletion, reporter gene assay) PMID:26152587
- wis1 (mitogen-activated protein kinase kinase Wis1): wis1-4RE (amino_acid_mutation, Not assayed or wild type, Western blot assay) PMID:12181336

Further genes annotated to more specific terms (123):
ies6, gpa2, mkh1, arp8, trm112, dis3, yam8, elp4, ies2, cch1, mtf2, cid14, mtq2, tfs1, ssp2, elp6, npr2, dhp1, mei4, tsf1, rpl2802, int6, pmk1, spt5, ofd1,
pck2, rps2801, ppr10, rpl3703, sre1, atp2, sum3, atp1, hrp3, ser2, eme1, gtr2, cbp1, rst2, pcr1, nht1, elp1, trz2, puf2, iec3, rad24, cdk9, tti2, sua7, atf1,
hhp2, kti12, mms19, rrp6, rna14, cig2, mrh5, gcn5, pac1, rpl502, aal1, abc3, msn5, pka1, epe1, cmk1, cft1, prz1, ubc14, mss116, aco2, rps2501, ies4, caa1, cgs1,
rpa49, ncs1, pek1, frp1, rpl2702, hht2, ubr11, rep2, sty1, psk1, spt20, git3, sum1, rpb7, trx1, top2, bot1, res2, thi5, tif1, eaf1, tra1, mfm1, tom70, shu1,
ctf1, arp5, cpc2, rps23, trx2, cdc10, pmt1, pht1, rpb4, fil1, asc1, rad25, sck2, sfc2, rpl1101, tif308, npr3, tor2, thi1, pol5, mti2, tra2, lam2
